Organism: Dictyostelium discoideum
Source: Gene Ontology annotations
Aspect: molecular function
Evidence codes: IEA electronic annotation

Genes annotated directly (3):
- polB (DNA polymerase X family protein): enables, IEA
- ogg1 (8-oxoguanine DNA-glycosylase): enables, IEA
- apnB (hypothetical protein): enables, IEA

GO term: class I DNA-(apurinic or apyrimidinic site) endonuclease activity
Catalysis of the cleavage of an AP site 3' of the baseless site by a beta-lyase mechanism, leaving an unsaturated aldehyde, termed a 3'-(4-hydroxy-5-phospho-2-pentenal) residue, and a 5'-phosphate.
Identifier: GO:0140078
Synonyms: AP site-DNA 5'-phosphomonoester-lyase activity; class I DNA-(apurinic or apyrimidinic site) lyase activity; DNA-(apurinic or apyrimidinic site) 5'-phosphomonoester-lyase activity; DNA-(apurinic or apyrimidinic site) lyase activity
Parent terms: is a DNA-(apurinic or apyrimidinic site) endonuclease activity; is a carbon-oxygen lyase activity
